Transcription factor: BACH1 (BTB domain and CNC homolog 1)
Species: Homo sapiens
Database: ChEA3 tissue library, endocrine glands
Content: genes co-expressed with the factor in samples of this tissue

Co-expressed genes (300):
NCOA3, ANKRD50, TSC22D2, MID1, TNRC18P1, RPS3P2, RP5-1049G16.4, SP4, RNF169, ZSWIM6, TP53TG5, RMND5A, AC092881.1, OSBPL8, COLEC10, CEP295NL, ZNF805, AC093616.4, MAPK6, KLF7, EPG5, HIVEP1, ZBTB43, MAFG, RPS20P15,
AL109923.1, ZBED6, TRIML1, DKK1, NBPF19, RP11-78F17.3, NAA11, NAP1L4P1, CTD-2083E4.5, AC133644.3, MCTP1, FNIP1, LVRN, MMP3, IL13RA2, SQSTM1, KLHL21, RP11-397P13.6, CEBPB, CBX5P1, RND3, SMCR8, SUMO4, MAGEB1, GLI3,
RBM15, OR4Q1P, GOLGA2P11, MAPK6P3, ANO3, PALM2AKAP2, AC068491.3, DOK5, RASSF8, ADORA2B, CYP4A22, AC171558.2, RAB3B, CTD-2010I16.1, CCNT1, SPANXD, SPANXC, FEM1C, SPANXB1, RP11-697E23.1, HAUS6P2, NLRP10, MPP3, RP11-294C11.7, POTEM,
CREBRF, LINC00431, CRY1, ARL14EPL, ADAM20P3, CTD-2287O16.3, MARK2P8, SGCZ, TMPRSS11F, PYDC2, SRP72P2, CTAG2, S1PR3, TNFSF9, CTB-75G16.1, CSN1S1, RP11-95M15.2, AC171558.3, CHD1, TARDBPP1, TSPYL6, RP11-18B3.2, PTPRR, SRFBP1, POU5F1P5,
SETP6, RP11-294C11.8, H1-6, LONRF2P1, NF1P6, FOXD1, DDX43P1, OR51J1, TMED7-TICAM2, TAF4B, RPL18AP3, IL24, GNA13, NUP98, UHRF2, C11orf87, MAGEB2, OR11J2P, PWWP2A, TRIO, ST13P12, CYCSP38, GABRQ, TYRO3P, RP11-193H5.2,
RP11-294C11.1, CDK5R1, CBL, RP11-551G24.2, RP11-496I2.5, CPA4, ZNF280A, OR4H6P, RP11-299H22.3, OR11J5P, CCDC144NL, ZNF670, MYEOV, LHX1, ATP13A3, MMP1, RICTOR, GCNT7, TRIML2, NR1D2, RP11-618P13.1, KLF7P1, FRMD6, NFIL3, PPP1R15B,
AC004945.1, ADNP2, REST, ENTPD7, CLDND1, GULP1, RP11-59E19.3, HNRNPA1P68, EIF3FP1, FTH1P15, GNPDA1, MAGEC3, TLL1, AC139712.2, RNF103-CHMP3, AC073109.2, OTUD3, HIVEP2, RPSAP52, MYSM1, ITPRIP, ATG12, FOXL1, ALX1, HNRNPA3P9,
OMG, NGF, CLDN14, SERTAD2, FKBP15, RP11-299H22.4, RP11-341G5.2, RP11-170N16.2, TFF2, CBLIF, RP11-294C11.3, CSN3, ZNF697, ZNF335, BRWD3, RP11-460B17.1, UBTD2, RNF103, SLC4A7, RRAGC, STATH, AC091813.2, RP11-737O24.3, COQ10BP2, RBM12,
CCT5P1, NR1D1, BAGE2, TATDN1P1, OR51B2, VENTXP3, PDHA1P1, PDE7B, HECA, TRIM37, CHD2, AMTN, KRT34, SYS1, IRS2, OR51K1P, CSAG2, ZNF654, IL20, RNASEH1P1, AC005336.4, YOD1, ABHD5, MMP13, DKK3,
RLIM, PRNP, POLHP1, KITLG, ADAM17, RP11-536L3.4, KDSR, RIC1, SIRT1, CELF1, OR51A10P, AC009303.3, RP11-123C21.3, SLC6A15, ZNF281, RFPL4A, RP11-290L1.4, LRRC37A15P, PEAK1, ZNF263, NBPF10, RP11-529H22.1, CEACAMP10, RP11-294C11.11, GEM,
OR4N4, LPXN, TUT7, RP11-393I2.2, AC002075.3, NIPAL4, PSG6, ZNF800, ZC3H11A, ULBP2, RNF175, SNAPC1, LA16C-60H5.7, MORC3, ZNF207, RELT, SWT1, SPAG9, STX3, SPANXA1, SPANXA2, AC010240.2, AC171558.1, USP36, KLHL11,
CYP4F11, SKIL, B3GNT5, GJA1P1, SLFNL1, NOTCH2NLA, OR52D1, PLEKHM1, RP11-201O14.1, CENPIP1, MFAP3, IQCJ-SCHIP1, RP11-95I19.2, CTD-2540L5.9, EXOC8, DUSP10, RBM27, CBLB, LRRC8E, RELL1, MAGEA3, FHIP1A, PRPF19P1, RPS19P6, STK17B
